Gene class: Elevated expression in Collecting ducts (cell type (protein))
Species: Homo sapiens
Database: Human Protein Atlas

Genes (596):
- RNF185: (group enriched, 362502.6 Intensity)
- TRPT1: (cell type enhanced, 60315.7 Intensity)
- EPS8L2: (cell type enhanced, 58868418.2 Intensity)
- SENP2: (group enriched, 104064.3 Intensity)
- SOX13 (SRY-box transcription factor 13): (cell type enriched, 7039.5 Intensity)
- TYW1: (group enriched, 328195.9 Intensity)
- MAGEL2: (cell type enriched, 1304114.2 Intensity)
- RNF139 (ring finger protein 139): (group enriched, 798034.0 Intensity)
- CWH43: (cell type enhanced, 4290781.7 Intensity)
- DCDC1: (cell type enhanced, 765142.5 Intensity)
- HSD11B2: (group enriched, 448241650.7 Intensity)
- MED10: (cell type enhanced, 418656.7 Intensity)
- MED25: (group enriched, 162998.8 Intensity)
- FAM20A: (group enriched, 483179.1 Intensity)
- PLEK2: (group enriched, 396709.5 Intensity)
- MAP3K15: (group enriched, 92754.7 Intensity)
- POP5: (group enriched, 81179.2 Intensity)
- SLC16A7: (cell type enhanced, 2692156.9 Intensity)
- SOWAHA (sosondowah ankyrin repeat domain family member A): (group enriched, 331418.1 Intensity)
- CNKSR1: (cell type enhanced, 2144301.3 Intensity)
- CEP152: (cell type enriched, 476722.3 Intensity)
- POLR3H: (cell type enhanced, 191234.9 Intensity)
- COP1: (cell type enhanced, 1785794.4 Intensity)
- RPLP1: (cell type enhanced, 216517.3 Intensity)
- TFDP2 (transcription factor Dp-2): (group enriched, 41830.3 Intensity)
- N4BP2L2: (cell type enhanced, 498629.9 Intensity)
- PPP1R11: (group enriched, 18211.0 Intensity)
- LGI2: (group enriched, 86370.2 Intensity)
- TJP3: (group enriched, 17797065.5 Intensity)
- ETV3: (cell type enriched, 87516.7 Intensity)
- WNT9B: (cell type enriched, 1988474.4 Intensity)
- LRATD2: (group enriched, 3060912.6 Intensity)
- HOXB6 (homeobox B6): (cell type enriched, 63282.6 Intensity)
- APOC1: (cell type enhanced, 45693358.6 Intensity)
- ZFYVE16 (zinc finger FYVE-type containing 16): (cell type enhanced, 1390321.0 Intensity)
- ADCK2: (group enriched, 4516.2 Intensity)
- MATN2: (cell type enhanced, 29409602.3 Intensity)
- SHB: (cell type enriched, 64470.2 Intensity)
- TMEM260: (cell type enhanced, 1017160.7 Intensity)
- RASSF9: (group enriched, 6270.0 Intensity)
- EVC: (group enriched, 2490724.6 Intensity)
- CDIN1: (group enriched, 303919.8 Intensity)
- PRTG (protogenin): (group enriched, 4641.5 Intensity)
- KCP: (cell type enriched, 366520.8 Intensity)
- PPL: (cell type enhanced, 677975281.5 Intensity)
- MYO1E: (group enriched, 33662143.9 Intensity)
- AFAP1L2: (group enriched, 35812878.6 Intensity)
- ACOT12: (group enriched, 7377033.8 Intensity)
- SEMA4B: (cell type enhanced, 1498745.2 Intensity)
- NEK8: (group enriched, 52595.7 Intensity)
- FAM107B: (cell type enhanced, 6429735.5 Intensity)
- FSTL4: (group enriched, 141825.4 Intensity)
- CGN: (cell type enhanced, 39208391.6 Intensity)
- EFCAB14: (group enriched, 1718074.9 Intensity)
- RALGPS1: (cell type enhanced, 335862.9 Intensity)
- PRR27: (cell type enhanced, 831468.2 Intensity)
- TRPV4: (cell type enhanced, 2164903.3 Intensity)
- PXYLP1: (group enriched, 43040.3 Intensity)
- VPS37D: (cell type enhanced, 124131.9 Intensity)
- GAL3ST3: (group enriched, 247744.1 Intensity)
- SYNE2: (cell type enhanced, 117702384.1 Intensity)
- LRCH1 (leucine rich repeats and calponin homology domain containing 1): (group enriched, 2027606.8 Intensity)
- HOXB5: (cell type enriched, 308564.4 Intensity)
- SGK2: (cell type enhanced, 1255734.6 Intensity)
- ZNF800: (cell type enriched, 701068.2 Intensity)
- KRT8: (cell type enhanced, 4137236867.5 Intensity)
- TCAIM: (group enriched, 793835.7 Intensity)
- HACD2: (cell type enhanced, 3287181.9 Intensity)
- BGLAP: (cell type enriched, 16784.3 Intensity)
- MECOM (MDS1 and EVI1 complex locus): (cell type enhanced, 1169347.3 Intensity)
- ING5: (group enriched, 154943.0 Intensity)
- TTI2: (cell type enriched, 1454662.7 Intensity)
- SLC17A2: (group enriched, 8439509.7 Intensity)
- ANKS3: (cell type enhanced, 726019.4 Intensity)
- ADGRF1: (cell type enriched, 7166996.6 Intensity)
- TMEM72: (group enriched, 5904109.1 Intensity)
- PAQR7: (group enriched, 230862.1 Intensity)
- CLMN: (cell type enhanced, 20831239.6 Intensity)
- DDR1: (cell type enhanced, 2393851.3 Intensity)
- CPSF4L: (cell type enriched, 92203.2 Intensity)
- MRPS18A: (group enriched, 1379246.3 Intensity)
- EMX1: (group enriched, 15851712.0 Intensity)
- LURAP1: (cell type enhanced, 181328.0 Intensity)
- LHX1: (group enriched, 472091.5 Intensity)
- MRPL57: (group enriched, 433407.2 Intensity)
- BCAR3: (cell type enhanced, 2312697.6 Intensity)
- WDR83: (group enriched, 96883.9 Intensity)
- ZBTB1: (cell type enhanced, 486144.7 Intensity)
- IGHV2-70: (group enriched, 98771.5 Intensity)
- NR3C2: (cell type enhanced, 463475.0 Intensity)
- MARVELD2: (group enriched, 454415.2 Intensity)
- MICALL2: (cell type enhanced, 7012399.8 Intensity)
- TUBB4B: (cell type enhanced, 566032277.2 Intensity)
- PRR35: (cell type enriched, 183304.0 Intensity)
- ORMDL3: (group enriched, 526220.2 Intensity)
- MAGIX: (cell type enhanced, 768103.6 Intensity)
- TVP23B: (cell type enriched, 47200.7 Intensity)
- CHCHD5: (group enriched, 68192.4 Intensity)
- EPS8L1: (group enriched, 5366748.6 Intensity)
- ADGRF5: (cell type enhanced, 81446.1 Intensity)
- SH3BP2: (cell type enhanced, 48576404.2 Intensity)
- TBC1D16: (cell type enhanced, 109126.0 Intensity)
- GSTM3 (glutathione S-transferase mu 3): (group enriched, 98846492.9 Intensity)
- STC1: (cell type enriched, 105912.8 Intensity)
- WDCP: (group enriched, 148203.6 Intensity)
- RBP2 (retinol binding protein 2): (group enriched, 233861.4 Intensity)
- KAZN: (cell type enhanced, 1891522.5 Intensity)
- AVPI1: (cell type enhanced, 53903.6 Intensity)
- TLCD1: (group enriched, 2674.8 Intensity)
- CLDN7: (group enriched, 103508.4 Intensity)
- SGTB: (group enriched, 3262093.8 Intensity)
- C9orf50: (group enriched, 87483.0 Intensity)
- PEX2: (group enriched, 205285.9 Intensity)
- ALPK1: (cell type enriched, 225613.9 Intensity)
- TBATA: (group enriched, 18251.5 Intensity)
- RGPD5: (cell type enhanced, 82546.7 Intensity)
- HMGN5: (cell type enhanced, 707514.5 Intensity)
- HIGD2A: (group enriched, 58554.8 Intensity)
- FAM20C: (group enriched, 321413.4 Intensity)
- UACA: (cell type enhanced, 18948074.9 Intensity)
- CEP68: (group enriched, 587327.9 Intensity)
- LY75: (cell type enhanced, 4982149.0 Intensity)
- GCNT4: (group enriched, 272446.0 Intensity)
- BOLA3: (group enriched, 482193.0 Intensity)
- SAV1: (group enriched, 3039.9 Intensity)
- STXBP4: (cell type enhanced, 1936996.0 Intensity)
- IFNAR1: (cell type enriched, 1948.4 Intensity)
- TTLL4: (cell type enriched, 154850.6 Intensity)
- TMEM8B: (group enriched, 106971.9 Intensity)
- RHCG: (group enriched, 4525919.7 Intensity)
- HOXB7 (homeobox B7): (cell type enriched, 70714.2 Intensity)
- HIPK4: (group enriched, 11621.4 Intensity)
- LNX1: (group enriched, 336710.7 Intensity)
- GPRC5B: (group enriched, 449422.7 Intensity)
- SLC38A12: (group enriched, 280744.6 Intensity)
- FAM13B: (cell type enriched, 94330.7 Intensity)
- EPCAM (epithelial cell adhesion molecule): (cell type enhanced, 23013965.6 Intensity)
- SPINT1: (cell type enhanced, 4599796.6 Intensity)
- POP7: (group enriched, 127002.2 Intensity)
- ADAMTS16: (group enriched, 305618.1 Intensity)
- TNRC6C: (cell type enriched, 474078.5 Intensity)
- FOXI1: (group enriched, 187665.5 Intensity)
- FBXO11: (cell type enhanced, 620641.5 Intensity)
- ATP6V1C2: (group enriched, 25878496.9 Intensity)
- TPST1 (tyrosylprotein sulfotransferase 1): (cell type enhanced, 209442.5 Intensity)
- PGCKA1: (cell type enriched, 394430.3 Intensity)
- ARMCX5: (cell type enriched, 404544.7 Intensity)
- CUEDC2: (cell type enhanced, 672594.5 Intensity)
- UMAD1: (cell type enriched, 126253.8 Intensity)
- GNPTAB: (cell type enhanced, 81556.3 Intensity)
- SCIN: (cell type enriched, 349778073.3 Intensity)
- POLK: (group enriched, 200649.9 Intensity)
- POLR3K: (group enriched, 10519.6 Intensity)
- RHBDF1: (group enriched, 68645.2 Intensity)
- ACSM3: (group enriched, 22458547.1 Intensity)
- B4GALNT3: (group enriched, 1209684.9 Intensity)
- CCDC9B (coiled-coil domain containing 9B): (cell type enhanced, 404571.9 Intensity)
- INPP5J: (group enriched, 5166471.0 Intensity)
- AMN1: (cell type enhanced, 860046.8 Intensity)
- CINP (cyclin dependent kinase 2 interacting protein): (cell type enhanced, 2115796.6 Intensity)
- PROSER3: (group enriched, 21870.0 Intensity)
- SMAD1: (cell type enriched, 6103.2 Intensity)
- DCDC2: (cell type enriched, 8509645.8 Intensity)
- TRAF3IP2: (cell type enhanced, 1300736.4 Intensity)
- KIAA1614: (cell type enriched, 140467.6 Intensity)
- MUC20: (group enriched, 819066.3 Intensity)
- KRT80: (group enriched, 48538979.8 Intensity)
- ZNF618: (group enriched, 866360.4 Intensity)
- GPRIN2: (cell type enriched, 10945.3 Intensity)
- TMTC2 (transmembrane O-mannosyltransferase targeting cadherins 2): (group enriched, 219514.9 Intensity)
- TRIAP1: (group enriched, 65584.8 Intensity)
- SOWAHB: (group enriched, 60213.0 Intensity)
- RASL11A: (group enriched, 135493.7 Intensity)
- KIF27: (group enriched, 1052403.4 Intensity)
- ANP32D: (cell type enriched, 3261.7 Intensity)
- ADAMTS13: (cell type enriched, 5340.5 Intensity)
- ZNF445 (zinc finger protein 445): (group enriched, 906311.8 Intensity)
- NPRL2: (cell type enhanced, 496969.6 Intensity)
- PRDM16: (cell type enriched, 44749.3 Intensity)
- IGLV3-19: (group enriched, 475699.4 Intensity)
- KANSL1 (KAT8 regulatory NSL complex subunit 1): (cell type enhanced, 155825.3 Intensity)
- FUZ: (group enriched, 353486.2 Intensity)
- EFNA5: (group enriched, 22341.6 Intensity)
- MIPOL1 (mirror-image polydactyly 1): (group enriched, 25146.3 Intensity)
- KIF26A: (cell type enriched, 112134.7 Intensity)
- SLC35A2: (cell type enhanced, 277026.5 Intensity)
- KLHL14: (cell type enhanced, 867439.5 Intensity)
- ZNF91: (group enriched, 959595.0 Intensity)
- LRRC58: (cell type enriched, 14527.7 Intensity)
- FOXO4: (group enriched, 152298.5 Intensity)
- ILDR1: (group enriched, 168881.2 Intensity)
- RAB11FIP4 (RAB11 family interacting protein 4): (group enriched, 108984.3 Intensity)
- PIGX: (group enriched, 104934.3 Intensity)
- RBBP8: (group enriched, 163435.1 Intensity)
- ATP6V1G3: (group enriched, 1397104.0 Intensity)
- FASTKD3: (group enriched, 110528.8 Intensity)
- HOXD10: (group enriched, 301403.5 Intensity)
- GRB7: (cell type enhanced, 2622627.6 Intensity)
- GPBP1: (group enriched, 17416.9 Intensity)
- BAZ2B: (cell type enhanced, 312124.8 Intensity)
- USP20: (group enriched, 116411.4 Intensity)
- PHLDB2: (cell type enhanced, 14759794.9 Intensity)
- DONSON: (cell type enriched, 1291758.8 Intensity)
- RPS6KA1: (cell type enhanced, 16095538.5 Intensity)
- MRPS18C: (group enriched, 121253.0 Intensity)
- PZP: (group enriched, 556937.7 Intensity)
- MEX3B: (group enriched, 19195.1 Intensity)
- UBTD1: (group enriched, 280179.3 Intensity)
- PIK3IP1: (group enriched, 5767.0 Intensity)
- KIAA1328: (group enriched, 2881.4 Intensity)
- CYS1: (cell type enhanced, 658683.9 Intensity)
- GPRASP1: (group enriched, 174754.0 Intensity)
- ATP6V1B1: (group enriched, 104326264.8 Intensity)
- IGHV1-45: (group enriched, 33445.1 Intensity)
- EPHA1 (EPH receptor A1): (group enriched, 36577616.9 Intensity)
- LIMA1: (cell type enhanced, 58534663.7 Intensity)
- EYA4: (group enriched, 1576679.0 Intensity)
- CDA: (group enriched, 684079.6 Intensity)
- WDR49: (cell type enriched, 29746.6 Intensity)
- KCTD2: (group enriched, 629030.2 Intensity)
- CDH16: (group enriched, 138277391.7 Intensity)
- SELENOI: (group enriched, 88757.9 Intensity)
- TRIM11: (group enriched, 1633637.9 Intensity)
- SUSD4 (sushi domain containing 4): (cell type enriched, 18082.5 Intensity)
- CRHBP: (group enriched, 448924.2 Intensity)
- SUPT3H (SPT3 homolog, SAGA and STAGA complex component): (group enriched, 55564.9 Intensity)
- COL9A2: (cell type enriched, 103115.3 Intensity)
- SUFU: (group enriched, 35222.6 Intensity)
- ELMO3: (cell type enhanced, 3964423.3 Intensity)
- L1CAM: (group enriched, 111859877.2 Intensity)
- SPATA2: (group enriched, 3313559.4 Intensity)
- ADH1A: (group enriched, 121842106.4 Intensity)
- APOH: (cell type enhanced, 44548816.4 Intensity)
- PAPPA: (cell type enriched, 3472.4 Intensity)
- SLC39A13: (group enriched, 25114.7 Intensity)
- FREM1: (group enriched, 4438668.9 Intensity)
- LPCAT2: (cell type enhanced, 620569252.6 Intensity)
- SMIM11: (cell type enhanced, 54698.4 Intensity)
- HOXB9: (cell type enriched, 250628.2 Intensity)
- IGHV1-69D: (cell type enriched, 47549.9 Intensity)
- AQP2: (cell type enriched, 11725195.7 Intensity)
- VWA2: (group enriched, 2679108.5 Intensity)
- HIP1R: (cell type enhanced, 100470918.2 Intensity)
- TSPAN15: (cell type enhanced, 6056886.2 Intensity)
- MED9: (group enriched, 87797.3 Intensity)
- TAF15: (cell type enhanced, 890274.9 Intensity)
- THSD7A: (group enriched, 4541749.4 Intensity)
- CLNK (cytokine dependent hematopoietic cell linker): (cell type enriched, 2987001.5 Intensity)
- SLC35A3: (cell type enhanced, 50409.4 Intensity)
- PALM3: (cell type enriched, 95576785.7 Intensity)
- SLC9A4: (cell type enriched, 835196.1 Intensity)
- SYDE2: (group enriched, 680251.8 Intensity)
- DVL3: (cell type enhanced, 288678.9 Intensity)
- TBC1D9 (TBC1 domain family member 9): (cell type enhanced, 699454.3 Intensity)
- SLC66A3: (cell type enriched, 108592.3 Intensity)
- ARL4D: (group enriched, 18102.9 Intensity)
- ZNF446: (cell type enhanced, 168875.6 Intensity)
- SLC25A29 (solute carrier family 25 member 29): (cell type enhanced, 5033154.8 Intensity)
- TMEM132E: (cell type enriched, 839240.3 Intensity)
- FAM167A: (group enriched, 1136745.8 Intensity)
- ZNF672: (cell type enhanced, 443919.9 Intensity)
- BRMS1: (cell type enriched, 2499852.1 Intensity)
- TACSTD2: (group enriched, 39656144.8 Intensity)
- NEK3: (cell type enhanced, 226930.1 Intensity)
- PIGH: (cell type enriched, 50713.7 Intensity)
- APCDD1L: (group enriched, 310289.9 Intensity)
- KLHL9 (kelch like family member 9): (cell type enhanced, 216410.9 Intensity)
- ZMYND11: (cell type enhanced, 1697669.6 Intensity)
- SPTLC2: (cell type enhanced, 5730780.4 Intensity)
- RGL3: (group enriched, 5479501.7 Intensity)
- YIPF1: (group enriched, 9861.6 Intensity)
- OCLN: (group enriched, 19648655.2 Intensity)
- OSBPL7 (oxysterol binding protein like 7): (group enriched, 9573.3 Intensity)
- SCPEP1: (cell type enhanced, 11119187.5 Intensity)
- APOC4: (cell type enhanced, 1888501.0 Intensity)
- TNFRSF21: (cell type enhanced, 605459.0 Intensity)
- COBLL1: (cell type enhanced, 46338155.4 Intensity)
- SGMS1: (group enriched, 101709.4 Intensity)
- KIF18B: (cell type enriched, 6571.8 Intensity)
- NPHP3: (group enriched, 73660.6 Intensity)
- CROT: (cell type enhanced, 3022027.0 Intensity)
- NUS1: (cell type enriched, 135045.3 Intensity)
- MDM4: (group enriched, 64816.9 Intensity)
- RGPD6: (cell type enhanced, 82546.7 Intensity)
- ATP6V0D2: (group enriched, 34375396.4 Intensity)
- DNAH3: (group enriched, 685323.0 Intensity)
- IGKV2D-30: (group enriched, 9293.3 Intensity)
- SLC29A2: (group enriched, 193140.3 Intensity)
- SFT2D3 (SFT2 domain containing 3): (cell type enhanced, 988376.4 Intensity)
- ST6GAL1: (group enriched, 1157948.4 Intensity)
- ANXA9: (cell type enriched, 101827017.2 Intensity)
- MCRS1: (cell type enhanced, 821024.0 Intensity)
- RNF180: (cell type enriched, 2858.7 Intensity)
- F11R: (group enriched, 48052300.4 Intensity)
- PIK3C2G: (cell type enriched, 1568227.2 Intensity)
- RIC1: (group enriched, 1151854.9 Intensity)
- H2BC5: (group enriched, 270258706.6 Intensity)
- CPVL: (cell type enhanced, 81751709.5 Intensity)
- SLC44A3: (cell type enhanced, 1849116.0 Intensity)
- TMEM45B: (cell type enriched, 963024.5 Intensity)
- CERCAM: (group enriched, 31573.2 Intensity)
- NCCRP1: (group enriched, 7505617.3 Intensity)
- LLGL2: (cell type enhanced, 94288073.8 Intensity)
- FAIM: (group enriched, 172802.0 Intensity)
- ARHGAP6: (group enriched, 3490225.6 Intensity)
- ST14: (cell type enhanced, 5749690.6 Intensity)
- VRK2: (cell type enhanced, 332699.7 Intensity)
- BRPF1: (cell type enhanced, 262655.7 Intensity)
- ORM2: (cell type enhanced, 41696120.8 Intensity)
- CDC50B: (group enriched, 1535486.6 Intensity)
- ATP10B: (group enriched, 5336.7 Intensity)
- CLDN8: (cell type enhanced, 5489402.8 Intensity)
- WDR25: (cell type enhanced, 3301725.1 Intensity)
- SAMSN1: (group enriched, 474472.2 Intensity)
- ROR2: (group enriched, 639984.4 Intensity)
- SSH3: (cell type enhanced, 40885175.9 Intensity)
- ZFP62: (group enriched, 476794.5 Intensity)
- C6orf136: (cell type enriched, 10475636.5 Intensity)
- FYB2: (group enriched, 365692.1 Intensity)
- ALKBH2: (group enriched, 213742.1 Intensity)
- VEPH1: (cell type enhanced, 1944182.9 Intensity)
- DOHH: (cell type enhanced, 1952291.9 Intensity)
- ANKRD46: (group enriched, 346152.1 Intensity)
- PAX8: (group enriched, 893844.3 Intensity)
- SDC4: (cell type enhanced, 1495702.8 Intensity)
- LARP1B: (group enriched, 2957973.6 Intensity)
- ING2: (cell type enhanced, 65165.7 Intensity)
- PRDM2 (PR/SET domain 2): (cell type enhanced, 1168525.3 Intensity)
- KDF1: (cell type enhanced, 94964.8 Intensity)
- KITLG: (group enriched, 63970.7 Intensity)
- SLC16A5: (cell type enriched, 6248.1 Intensity)
- CCSER1: (group enriched, 543201.0 Intensity)
- IGKJ1: (group enriched, 329619.9 Intensity)
- AQP3: (cell type enriched, 168162.7 Intensity)
- APOA5 (apolipoprotein A5): (group enriched, 439683.8 Intensity)
- SLC19A2: (cell type enriched, 2952.8 Intensity)
- IGHV2-26 (immunoglobulin heavy variable 2-26): (group enriched, 92109.7 Intensity)
- MOXD1: (group enriched, 2194941.5 Intensity)
- WNK4: (group enriched, 156779.0 Intensity)
- PHETA2: (cell type enriched, 5385.3 Intensity)
- SINHCAF: (group enriched, 638859.9 Intensity)
- PIGQ: (cell type enhanced, 2843212.9 Intensity)
- NFKBIL1: (cell type enriched, 1102878.3 Intensity)
- ZBED6: (group enriched, 1138.2 Intensity)
- PKDREJ: (group enriched, 2460130.4 Intensity)
- RBMS2: (group enriched, 114296.4 Intensity)
- ABTB2: (group enriched, 809161.3 Intensity)
- PHLDA2: (cell type enriched, 35793.0 Intensity)
- LRRC19: (group enriched, 93225.3 Intensity)
- KLHDC10: (group enriched, 914603.7 Intensity)
- PDE4D: (cell type enhanced, 1220238.4 Intensity)
- MTFR1: (group enriched, 602965.4 Intensity)
- IGLC3: (group enriched, 816131.9 Intensity)
- KRT71: (group enriched, 6997.3 Intensity)
- TOGARAM1: (cell type enhanced, 259281.4 Intensity)
- HBP1: (group enriched, 120211.9 Intensity)
- SLC26A7: (cell type enriched, 10071.6 Intensity)
- SMDT1: (group enriched, 27149.8 Intensity)
- BMPR1B: (cell type enriched, 4665634.5 Intensity)
- TAB2: (group enriched, 3910.2 Intensity)
- KIF13B: (cell type enhanced, 53683474.9 Intensity)
- ZCCHC9: (group enriched, 1030759.7 Intensity)
- NT5C3B: (cell type enhanced, 560076.6 Intensity)
- CLDN3: (cell type enhanced, 6663591.3 Intensity)
- CRIPT: (group enriched, 306678.2 Intensity)
- SGPP2: (cell type enhanced, 192541.1 Intensity)
- TMEM248: (cell type enhanced, 69974.7 Intensity)
- RAB11FIP2: (cell type enhanced, 975131.8 Intensity)
- GPN2 (GPN-loop GTPase 2): (group enriched, 4902.2 Intensity)
- GATA2: (cell type enriched, 2132.8 Intensity)
- PAQR8: (group enriched, 1099758.9 Intensity)
- IGKV1D-8: (cell type enriched, 4547592.0 Intensity)
- IGLV2-11: (cell type enriched, 123572.9 Intensity)
- FZD1: (cell type enhanced, 205717.9 Intensity)
- IGLV7-43: (group enriched, 85650.0 Intensity)
- SMIM5: (cell type enriched, 44478.6 Intensity)
- SYNJ2BP: (cell type enhanced, 12208135.9 Intensity)
- USP45 (ubiquitin specific peptidase 45): (group enriched, 4062.7 Intensity)
- GPRC5C: (cell type enhanced, 4531923.9 Intensity)
- PTPN20: (cell type enriched, 416826.5 Intensity)
- C5orf15 (chromosome 5 open reading frame 15): (cell type enriched, 584185.0 Intensity)
- MED29: (cell type enriched, 31868.0 Intensity)
- CARD16: (group enriched, 2601364.1 Intensity)
- SEMA5A: (group enriched, 251540.2 Intensity)
- ZNRF4: (cell type enriched, 6914.3 Intensity)
- BET1: (group enriched, 271563.3 Intensity)
- FASTK: (group enriched, 2645.9 Intensity)
- TRPS1: (group enriched, 42262.2 Intensity)
- SCNN1B: (cell type enhanced, 20898317.8 Intensity)
- B4GALNT2: (cell type enriched, 6402619.2 Intensity)
- WNT7B: (cell type enriched, 103703.1 Intensity)
- ATP8B1: (group enriched, 6499795.6 Intensity)
- SLC26A4: (cell type enriched, 3656566.2 Intensity)
- SEMA3F: (group enriched, 24664.5 Intensity)
- POLR2F: (cell type enriched, 11145.5 Intensity)
- TFCP2L1: (cell type enhanced, 1623885.1 Intensity)
- ACP6: (group enriched, 2762310.1 Intensity)
- PAK4: (cell type enhanced, 10853093.8 Intensity)
- KLHDC7A: (cell type enhanced, 2200531.0 Intensity)
- AVPR2: (cell type enriched, 35596.1 Intensity)
- GRIP1: (cell type enhanced, 1342975.5 Intensity)
- ARHGAP29: (cell type enhanced, 519960.1 Intensity)
- PAN3: (group enriched, 557104.7 Intensity)
- PRKAB1: (cell type enhanced, 12666159.9 Intensity)
- MUC1: (cell type enhanced, 10612191.2 Intensity)
- PLPP4: (group enriched, 1121843.9 Intensity)
- MACC1: (group enriched, 899247.8 Intensity)
- TAF9B: (cell type enhanced, 493521.4 Intensity)
- ZNF546: (cell type enriched, 39547.8 Intensity)
- PRR5L (proline rich 5 like): (group enriched, 163859.4 Intensity)
- IGLV2-8: (cell type enriched, 6109713.6 Intensity)
- RXYLT1: (cell type enhanced, 71981.4 Intensity)
- STAP1: (group enriched, 485600.3 Intensity)
- TBC1D32: (group enriched, 180710.2 Intensity)
- EFCAB7: (cell type enhanced, 246415.3 Intensity)
- TMCO4: (cell type enhanced, 485259.4 Intensity)
- PIGV: (cell type enhanced, 14925.7 Intensity)
- MXRA5: (cell type enhanced, 2224825.5 Intensity)
- CYB5D2: (group enriched, 79897.3 Intensity)
- ESRRG: (group enriched, 650078.5 Intensity)
- NIPAL1: (cell type enriched, 174157.2 Intensity)
- PKP4: (cell type enhanced, 23692432.7 Intensity)
- SH2D3A: (cell type enhanced, 184638.0 Intensity)
- VTCN1: (group enriched, 49486.2 Intensity)
- SLC35B4: (cell type enhanced, 114875.9 Intensity)
- TFEB: (cell type enhanced, 145015.5 Intensity)
- B4GALT3: (group enriched, 60962.0 Intensity)
- CTDSPL: (cell type enhanced, 255904.8 Intensity)
- HNF1B: (group enriched, 814797.1 Intensity)
- UBE2F: (group enriched, 991117.4 Intensity)
- IFT38: (cell type enhanced, 1254104.4 Intensity)
- CELSR2: (cell type enhanced, 3130095.6 Intensity)
- INHBC: (group enriched, 156419.8 Intensity)
- PTGER1: (cell type enriched, 1113.3 Intensity)
- RPL39L: (cell type enhanced, 98443.1 Intensity)
- PHLDA1: (group enriched, 231663.4 Intensity)
- NINL: (group enriched, 290398.5 Intensity)
- PATZ1: (cell type enhanced, 76861.7 Intensity)
- NUAK2: (cell type enriched, 19220.4 Intensity)
- SCN9A: (group enriched, 19935.0 Intensity)
- DUSP11: (group enriched, 700497.5 Intensity)
- MPV17L2: (cell type enhanced, 292894.2 Intensity)
- KIAA1217: (cell type enhanced, 45323001.2 Intensity)
- TMBIM4: (group enriched, 6003.0 Intensity)
- ERC1: (cell type enhanced, 18215920.8 Intensity)
- REEP5 (receptor accessory protein 5): (cell type enhanced, 83037878.3 Intensity)
- IGHV1-69-2: (cell type enriched, 80833.8 Intensity)
- ASNSD1: (group enriched, 7308.4 Intensity)
- ANGPTL7: (group enriched, 11748.5 Intensity)
- TBC1D20: (group enriched, 225125.8 Intensity)
- EHBP1L1: (cell type enhanced, 24319448.0 Intensity)
- PROM1: (cell type enhanced, 197380.7 Intensity)
- CHST12: (cell type enhanced, 60624.2 Intensity)
- ZNF888 (zinc finger protein 888): (cell type enriched, 5678.0 Intensity)
- ATP12A: (group enriched, 237161.8 Intensity)
- TMPRSS2: (cell type enriched, 2945.7 Intensity)
- ATG14: (cell type enhanced, 79412.3 Intensity)
- FGD3: (cell type enhanced, 12825055.7 Intensity)
- NDOR1: (group enriched, 303850.1 Intensity)
- APOA2: (group enriched, 14388810.7 Intensity)
- ARG2: (group enriched, 135709329.5 Intensity)
- RASSF7 (Ras association domain family member 7): (group enriched, 217950.1 Intensity)
- SPTBN2: (cell type enhanced, 513452539.3 Intensity)
- PHC1: (group enriched, 13451.3 Intensity)
- BICC1: (cell type enhanced, 4925402.6 Intensity)
- DHDDS: (group enriched, 16816.3 Intensity)
- APOF: (group enriched, 48075.4 Intensity)
- CNIH4: (cell type enhanced, 377362.9 Intensity)
- CXCL14: (group enriched, 27395.4 Intensity)
- C2orf76: (group enriched, 2504.4 Intensity)
- MAP4K3: (group enriched, 3036389.0 Intensity)
- USP21: (cell type enhanced, 1758791.3 Intensity)
- NAA38: (group enriched, 134914.0 Intensity)
- ZDHHC3: (cell type enhanced, 567586.6 Intensity)
- ANK3: (cell type enhanced, 245604867.1 Intensity)
- TSTD2: (group enriched, 107649.0 Intensity)
- TRIM58: (group enriched, 654585.3 Intensity)
- HOXD8: (group enriched, 806418.3 Intensity)
- IGHV5-10-1: (cell type enriched, 112401.1 Intensity)
- BBS10: (cell type enriched, 44314.8 Intensity)
- ANGPTL1 (angiopoietin like 1): (group enriched, 21006.7 Intensity)
- DNAH2: (group enriched, 4664202.6 Intensity)
- TMEM101: (cell type enriched, 44358.2 Intensity)
- HESX1: (cell type enriched, 429426.5 Intensity)
- SNRNP48: (group enriched, 114269.4 Intensity)
- EYA3: (group enriched, 2905596.9 Intensity)
- EPHB2: (group enriched, 1304312.4 Intensity)
- TLR5: (cell type enhanced, 203761.9 Intensity)
- MINDY4 (MINDY lysine 48 deubiquitinase 4): (group enriched, 264150.6 Intensity)
- PIGB: (group enriched, 84487.9 Intensity)
- FRMPD1: (group enriched, 562001.2 Intensity)
- NAALADL2: (cell type enhanced, 960969.8 Intensity)
- ALMS1: (group enriched, 6759166.3 Intensity)
- WDR4: (cell type enhanced, 489572.8 Intensity)
- CDS1: (cell type enhanced, 1163188.5 Intensity)
- SORCS2: (cell type enhanced, 16744657.0 Intensity)
- AP1M2: (cell type enhanced, 13266668.3 Intensity)
- GLB1 (galactosidase beta 1): (cell type enhanced, 29263323.7 Intensity)
- SPATC1L: (cell type enriched, 510469.8 Intensity)
- PPFIBP2: (cell type enhanced, 11786787.0 Intensity)
- SPNS2: (cell type enriched, 77063.1 Intensity)
- GAREM1 (GRB2 associated regulator of MAPK1 subtype 1): (group enriched, 1151678.6 Intensity)
- GTF2IRD1: (cell type enriched, 34771.6 Intensity)
- C11orf52: (cell type enhanced, 150852.1 Intensity)
- RHPN1: (cell type enriched, 5406485.5 Intensity)
- C10orf53: (group enriched, 798863.3 Intensity)
- ATP6V0A4: (group enriched, 33500996.3 Intensity)
- KAT2A: (cell type enhanced, 1829619.6 Intensity)
- HAUS1: (cell type enhanced, 444960.4 Intensity)
- ITPKC: (cell type enhanced, 32118.0 Intensity)
- OR4D11: (group enriched, 4231.6 Intensity)
- ERBB2: (cell type enhanced, 3603616.6 Intensity)
- COL9A3 (collagen type IX alpha 3 chain): (cell type enriched, 5532.7 Intensity)
- SLC25A26: (cell type enhanced, 156877.1 Intensity)
- FAAH2: (group enriched, 114193.6 Intensity)
- PTPN13: (cell type enhanced, 23298659.9 Intensity)
- BCL7A: (cell type enhanced, 813303.4 Intensity)
- VANGL2: (group enriched, 279679.6 Intensity)
- NBPF3: (cell type enriched, 220962.2 Intensity)
- CCDC59: (cell type enhanced, 1859146.8 Intensity)
- AIF1L: (cell type enhanced, 27955671.5 Intensity)
- RTL8B: (cell type enriched, 102221.3 Intensity)
- C14orf93: (cell type enriched, 9755.8 Intensity)
- ASAP2: (cell type enhanced, 5636194.6 Intensity)
- HPS1: (cell type enhanced, 1338387.9 Intensity)
- REST: (group enriched, 12878.3 Intensity)
- RPAP2: (group enriched, 169807.4 Intensity)
- TFAP2A: (group enriched, 4952170.6 Intensity)
- FXYD4: (cell type enriched, 401362.5 Intensity)
- ZBED8: (group enriched, 234779.0 Intensity)
- GRB14: (group enriched, 2653642.4 Intensity)
- MUC6: (cell type enriched, 131135.9 Intensity)
- JADE1: (group enriched, 86773.2 Intensity)
- NF2: (cell type enhanced, 5205607.0 Intensity)
- ACTRT2: (cell type enriched, 2561.7 Intensity)
- KLHDC8B: (cell type enhanced, 1560865.6 Intensity)
- DNAH1 (dynein axonemal heavy chain 1): (group enriched, 6051879.4 Intensity)
- MYO6: (cell type enhanced, 124598138.1 Intensity)
- CSNK1G3: (group enriched, 49730.3 Intensity)
- KMT5B: (group enriched, 9846.2 Intensity)
- UNC119B: (cell type enhanced, 2433723.6 Intensity)
- KICS2 (KICSTOR subunit 2): (group enriched, 200743.6 Intensity)
- PLEKHG4B: (group enriched, 42624.0 Intensity)
- SYTL2 (synaptotagmin like 2): (cell type enhanced, 1531324.7 Intensity)
- VPS72: (cell type enhanced, 1337649.3 Intensity)
- GAL3ST1: (group enriched, 2404155.9 Intensity)
- FOXO1 (forkhead box O1): (group enriched, 66488.2 Intensity)
- BTBD7: (cell type enriched, 2660.5 Intensity)
- MKKS: (cell type enriched, 16302.6 Intensity)
- SUCO (SUN domain containing ossification factor): (cell type enhanced, 100053.5 Intensity)
- FRAS1: (group enriched, 25008513.6 Intensity)
- SLC4A9: (cell type enriched, 405590.6 Intensity)
- SPRY1: (group enriched, 14248.5 Intensity)
- SLC5A3 (solute carrier family 5 member 3): (group enriched, 53339.6 Intensity)
- MAP3K21: (cell type enhanced, 14022819.8 Intensity)
- CISD3: (group enriched, 1212.6 Intensity)
- COL26A1: (cell type enriched, 3793069.0 Intensity)
- NGRN: (group enriched, 244036.1 Intensity)
- SLC39A4: (group enriched, 20208.0 Intensity)
- PRSS48: (cell type enriched, 217967.0 Intensity)
- APOC2: (cell type enhanced, 6623250.8 Intensity)
- FAM241A: (cell type enriched, 776796.9 Intensity)
- TNRC6A: (group enriched, 69798.6 Intensity)
- GATA3: (group enriched, 432540.8 Intensity)
- ZNF44: (cell type enriched, 1884.9 Intensity)
- IGHV3-64: (cell type enriched, 15448.9 Intensity)
- PLEKHG3: (cell type enhanced, 3289919.1 Intensity)
- SIRT1: (cell type enhanced, 1499081.1 Intensity)
- PCDHGB5: (group enriched, 148045.5 Intensity)
- ZNF747: (group enriched, 11260.6 Intensity)
- SCNN1G: (cell type enriched, 8891813.6 Intensity)
- ACOT1: (cell type enhanced, 1244227.7 Intensity)
- POU3F3: (group enriched, 412871.9 Intensity)
- NDRG1: (cell type enhanced, 132404286.5 Intensity)
- LIPH: (cell type enriched, 327487.7 Intensity)
- NOP10: (cell type enriched, 206430.7 Intensity)
- METTL25: (cell type enriched, 4468.2 Intensity)
- TINF2: (cell type enhanced, 517162.1 Intensity)
- MTMR10: (cell type enhanced, 6335644.9 Intensity)
- TREX1: (cell type enhanced, 609437.2 Intensity)
- DHRS13: (cell type enhanced, 2303351.3 Intensity)
- TAX1BP3: (group enriched, 30599.0 Intensity)
- TRPM4: (group enriched, 2555356.6 Intensity)
- PLEKHA6: (cell type enhanced, 32688029.4 Intensity)
- PTGS1: (group enriched, 19478107.0 Intensity)
- TNK1: (group enriched, 38097.4 Intensity)
- TTF2: (cell type enhanced, 1058489.2 Intensity)
- UBXN8: (cell type enhanced, 110328.4 Intensity)
- PDC: (cell type enriched, 694259.1 Intensity)
- GALNT18: (group enriched, 549717.5 Intensity)
- MLH3: (group enriched, 120783.3 Intensity)
- APOM: (cell type enhanced, 7534272.4 Intensity)
- LPIN3: (cell type enhanced, 260018.5 Intensity)
- ACSM4: (cell type enhanced, 2444656.0 Intensity)
- USP6NL: (group enriched, 475688.0 Intensity)
- ZNF777: (group enriched, 427208.1 Intensity)
